Gene list: 18223198-Table3
Species: Homo sapiens
Database: Harmonizome dataset GeneSigDB Published Gene Signatures
Study: PMID:18223198
Link: http://genesigdb.org/genesigdb/signaturedetail.jsp?signatureId=18223198-Table3
Set type: PubMedID
Association: gene-PubMedID associations by PubMedID of publication reporting gene signature
Measurement: association by data aggregation

Genes (33):
ABCA8, ANGPT1, APLNR, AQP1, ARC, C4B, COL4A5, DCN, DLGAP2, ECM2, EGR1, EGR3, EGR4, GAS1, GFRA2, GREM2, GRM7, HS3ST2, HTR2A, ID4, KANK2, KLF4, NPTX2, NRN1, OMD,
PAK3, PPP3R1, PTPRN, SLC14A1, SLC7A11, SV2C, SYT5, VGF
